Transcription factor: MSANTD4 (Myb/SANT DNA binding domain containing 4 with coiled-coils)
Species: Homo sapiens
Database: ChEA3 tissue library, liver
Content: genes co-expressed with the factor in samples of this tissue

Co-expressed genes (300):
AREL1 MFN1 SOCS4 ANKRD13C DNAJC13 THAP12 COPB2 COPB1 TMEM237 RAB23 DIS3 DDX20 CPSF2 KLHL9 EXOC5 BTBD7 ACTR8 ATP6V1A CAND1 RYK CDV3 POLR2B SPART SACS XRN2
HSPA13 TRIP12 CLTC TRPC1 EIF2S1 BTBD1 G3BP2 ATP7A SMARCA5 ZSCAN20 KPNA4 BBS7 FZD6 RP11-173A8.2 FKBP14 ZNF45 G2E3 URB2 PCYT1A UTP15 SLC30A6 ZSCAN12 WDFY1 ZBTB6 RGS17
ZFR RHOQP1 XPOT SLC71A1 BBX SEPTIN2 CAB39 PRKCI BCAT1 COG5 MAP3K7 C11orf87 RB1 ZW10 CCDC136 TEX10 TBC1D23 NAA50 SMARCAD1 RAB3GAP1 MTMR9 ZNF518B EPG5 DYNC2H1 MKRN2
EIF3EP1 SOCS5 RANBP6 SLC39A10 GALNT5 WDR47 PCDHGB7 ARCN1 ADAM9 ETF1 GTF3C4 RGS20 CSDE1 AP3B1 STAG1 TNPO1 EXOC1 ACAP2 GALNT7 VIRMA HSPA8 TWSG1 FSTL1 VPS35 IARS1
PIGN SCRN1 MIB1 ADAM17 MAK16 SSR3 DHX15 FRMD6 ZNF79 SEPTIN11 TP53BP1 FKTN REXO2 WAPL IFT80 PFN2 AP2B1 PCDHGA11 TASOR SKIC3 C8orf48 ZNF639 WDR3 COL5A2 ZMAT3
YME1L1 MAP4K5 PRRC1 HNRNPC RINT1 XPO4 SMG8 COPG2 HYCC1 DPP8 NUP133 ASCC3 FERRY3 AC006987.4 SPTLC1 HECTD1 ZNF229 KBTBD6 RASA1 C8orf88 RANBP2 SMIM43 FAR1 EPRS1 ZNF416
FOCAD GPX8 FZD7 PDCL KATNAL1 NKAPD1 TMEM263 ZNF501 NEK7 PICALM PGBD1 SLC71A2 EDIL3 PYGO1 OSBPL8 ZNF146 EIF3A SIX4 HEATR1 RBM12 GYG1 KLHL11 DESI2 RNGTT USP22
CAMSAP2 HDLBP CLIC4 ZNF286A FRMD5 GOPC TRAM1L1 GTF2A1 SRPK1 ZKSCAN5 ALKBH8 TAF1B FAM20B SAMTOR PPAT SEC23IP TSNAX-DISC1 PIANP PAQR3 PLAA TAF2 GNG12 RP11-598P20.3 GTPBP8 ATMIN
MATR3 SAMD15 IREB2 KITLG FBXO30 SPAST VPS50 CALU MICAL2 DDX50 PAFAH1B2 SEC23A ZNF132 EPHB2 CHD8 ARMCX2 RC3H2 CEP97 KDM5B SYNCRIP CACNA2D1 SNX6 ANKIB1 LAYN USP46
CHPF2 DZIP1 LRRC17 C14orf132 USP44 PRSS12 SCFD1 NAA30 FBXO34 DDX1 ENTPD7 SPCS3 PIH1D2 SUPT16H ULBP3 PAFAH1B1 RPS6KC1 NEK11 YKT6 ACTR2 CPA4 MEIS3P1 YIPF5 ARHGAP5 VPS41
DCTN5 TRMT5 AKAP10 PSMC1 DDB1 NUDT4B NUDT4P2 NXPE3 ADAM10 MFAP3 SLC36A4 ABCE1 ZBED8L KCTD9 ARL6 NSF HAUS6 ZNF398 ZKSCAN4 DDX6 BZW1 LPAR1 PPP2R3A MAP6D1 POPDC1
ACTRT3 DCBLD2 TRAM2 TLCD5 GDF5 PTPN11 COMMD2 PRNP KLHL7 FANCM EIF4G2 EED POLR3D RP11-73M18.2 IKBIP OGFOD1 ZNF354C LTBP1 DSTYK ZNF227 NCBP1 POLR2M CAPRIN1 YWHAG GLG1
